Organism: Mus musculus
Source: Gene Ontology annotations
Aspect: molecular function
Evidence codes: IBA biological aspect of ancestor; IDA direct assay; IEA electronic annotation; IMP mutant phenotype; IPI physical interaction; ISO sequence orthology; ISS sequence or structural similarity; NAS non-traceable author statement

Genes annotated directly (46):
- Specc1l (sperm antigen with calponin homology and coiled-coil domains 1-like): enables, IPI with Ctnnb1 (has input Ctnnb1) PMID:26787558
- Sox9 (SRY (sex determining region Y)-box 9): enables, IDA PMID:15132997; IPI with Ctnnb1 (has input Ctnnb1) PMID:19725955
- Rora (RAR-related orphan receptor alpha): enables, IPI with Ctnnb1 PMID:14687547
- Axin2 (axin 2): enables, IBA; ISO
- Ptpru (protein tyrosine phosphatase receptor type U): enables, IPI with UniProtKB:P35222 PMID:9054423; IEA; ISO
- Cdh24 (cadherin-like 24): enables, IBA; ISO
- Cxadr (coxsackie virus and adenovirus receptor): enables, IPI with Ctnnb1 PMID:18636119; ISO
- Prop1 (paired like homeodomain factor 1): enables, IPI with Ctnnb1 (has input Ctnnb1) PMID:16678101
- Numb (NUMB endocytic adaptor protein): enables, IPI with Ctnnb1 (has input Ctnnb1) PMID:17589506
- Dvl1 (dishevelled segment polarity protein 1): enables, IDA PMID:21880741
- Pin1 (peptidyl-prolyl cis/trans isomerase, NIMA-interacting 1): enables, IPI with Ctnnb1 (part of neuron differentiation) PMID:22645310; IEA; ISO
- Shroom2 (shroom family member 2): enables, IDA PMID:16684770
- Apc (APC, WNT signaling pathway regulator): enables, IDA PMID:10346819; IPI with Ctnnb1 (has input Ctnnb1) PMID:12874278; IEA; ISS; 2 more
- Tax1bp3 (Tax1 (human T cell leukemia virus type I) binding protein 3): enables, IPI with Ctnnb1 (has input Ctnnb1) PMID:12874278
- Dlg5 (discs large MAGUK scaffold protein 5): enables, ISO; IEA
- Axin1 (axin 1): enables, IPI with Ctnnb1 (has input Ctnnb1) PMID:10318824; IPI with UniProtKB:P35222 PMID:10330403; IPI with Ctnnb1 (has input Ctnnb1) PMID:18632848; IMP PMID:10581160; 3 more
- Med12 (mediator complex subunit 12): enables, IEA
- Gsk3b (glycogen synthase kinase 3 beta): enables, IPI with Ctnnb1 (has input Ctnnb1) PMID:12874278; IBA; IEA; ISO
- Csnk2a1 (casein kinase 2, alpha 1 polypeptide): enables, IDA PMID:12432063
- Med12l (mediator complex subunit 12-like): enables, IEA
- Dact1: enables, ISS; IEA; ISO
- Cdh1 (cadherin 1): enables, IPI with Ctnnb1 PMID:11121423; IPI with Ctnnb1 (has input Ctnnb1) PMID:15023525; IPI with Ctnnb1 (has input Ctnnb1) PMID:15057752; IDA PMID:7806582; 4 more
- Prmt2 (protein arginine N-methyltransferase 2): enables, IPI with UniProtKB:P26233 PMID:20708585
- Apc2 (APC regulator of WNT signaling pathway 2): enables, IEA; ISO; IBA
- Amer1 (APC membrane recruitment 1): enables, ISS; IEA; ISO
- Bcl9l (B cell CLL/lymphoma 9-like): enables, IPI with Ctnnb1 (has input Ctnnb1) PMID:15574752; IEA; ISO; IBA
- Psen1 (presenilin 1): enables, ISO; IEA
- Ptprt (protein tyrosine phosphatase receptor type T): enables, IDA PMID:16973135; IEA; ISO
- Cdh26 (cadherin-like 26): enables, ISS; IBA; IEA; ISO
- Lzic (leucine zipper and CTNNBIP1 domain containing): enables, IEA
- Ar (androgen receptor): enables, ISS; IEA; ISO
- Tcf7l1 (transcription factor 7 like 1 (T cell specific, HMG box)): enables, IPI with Ctnnb1 (has input Ctnnb1) PMID:18202148; IPI with Ctnnb1 (has input Ctnnb1) PMID:9488439; IEA
- Dact2: enables, IDA PMID:21718540
- Sufu (SUFU negative regulator of hedgehog signaling): enables, IDA PMID:11477086
- Bcl9 (B cell CLL/lymphoma 9): enables, IPI with Ctnnb1 (has input Ctnnb1) PMID:15574752; IEA; IBA
- Adnp (activity-dependent neuroprotective protein): enables, IPI with Ctnnb1 PMID:32533114
- Btrc (beta-transducin repeat containing protein): enables, IDA PMID:10228155; IEA; ISO
- Rnf220 (ring finger protein 220): enables, ISS; ISO
- Cdh2 (cadherin 2): enables, IBA; ISO; IEA
- Klf4 (Kruppel-like transcription factor 4 (gut)): enables, IPI with Ctnnb1 (occurs in nucleus; occurs in embryonic stem cell) PMID:22723415
- Sox17 (SRY (sex determining region Y)-box 17): enables, IDA PMID:17360443; IEA; ISO
- Ctnnbip1 (catenin beta interacting protein 1): enables, IPI with UniProtKB:P35221 PMID:12408824; IPI with Ctnnb1 (has input Ctnnb1) PMID:12874278; IEA; IBA; 1 more
- Tcf7l2 (transcription factor 7 like 2, T cell specific, HMG box): enables, IPI with Ctnnb1 (has input Ctnnb1) PMID:12874278; IDA PMID:19503085; IPI with Ctnnb1 (has input Ctnnb1) PMID:9488439; IDA PMID:9784592; 2 more
- Kdm6b (KDM1 lysine (K)-specific demethylase 6B): enables, IPI with Ctnnb1 PMID:23856522
- Smad3 (SMAD family member 3): enables, ISO; IEA
- Chd8 (chromodomain helicase DNA binding protein 8): enables, ISS; ISO; IEA; ISO PMID:22083958

Genes annotated directly: enables, ISO (22):
- Ash2l (ASH2 like histone lysine methyltransferase complex subunit)
- Cd2ap (CD2-associated protein)
- Cdhr5 (cadherin-related family member 5)
- Ctnnd1 (catenin delta 1)
- Ctnnd2 (catenin delta 2)
- Grin2b (glutamate receptor, ionotropic, NMDA2B (epsilon 2))
- Lef1 (lymphoid enhancer binding factor 1)
- Met (met proto-oncogene, receptor tyrosine kinase)
- Nf2 (neurofibromin 2)
- Nherf2 (NHERF family PDZ scaffold protein 2)
- Nos2 (nitric oxide synthase 2, inducible)
- Nos3 (nitric oxide synthase 3, endothelial cell)
- Pin1rt1 (peptidyl-prolyl cis/trans isomerase, NIMA-interacting 1, retrogene 1)
- Pten (phosphatase and tensin homolog)
- Ptprj (protein tyrosine phosphatase receptor type J)
- Ptprk (protein tyrosine phosphatase receptor type K)
- Pxn (paxillin)
- Sall1 (spalt like transcription factor 1)
- Setd1a (SET domain containing 1A)
- Tcf4 (transcription factor 4)
- Tcf7 (transcription factor 7, T cell specific)
- Tjp1 (tight junction protein 1)

Genes annotated directly: enables, IEA; ISO (21):
- Calcoco1 (calcium binding and coiled coil domain 1)
- Cby1 (chibby family member 1, beta catenin antagonist)
- Dvl3 (dishevelled segment polarity protein 3)
- Ep300 (E1A binding protein p300)
- Esr1 (estrogen receptor 1 (alpha))
- Foxo1 (forkhead box O1)
- Foxo3 (forkhead box O3)
- Foxo4 (forkhead box O4)
- Gja1 (gap junction protein, alpha 1)
- Gli3 (GLI-Kruppel family member GLI3)
- Hdac6 (histone deacetylase 6)
- Kank1 (KN motif and ankyrin repeat domains 1)
- Nherf1 (NHERF family PDZ scaffold protein 1)
- Prkn (parkin RBR E3 ubiquitin protein ligase)
- Ruvbl2 (RuvB-like AAA ATPase 2)
- Skp1 (S-phase kinase-associated protein 1)
- Smad7 (SMAD family member 7)
- Sox30 (SRY (sex determining region Y)-box 30)
- Tbl1xr1 (Tbl1x/y related 1)
- Trem2 (triggering receptor expressed on myeloid cells 2)
- Trpc4 (transient receptor potential cation channel, subfamily C, member 4)

Genes annotated directly: enables, IBA; IEA; ISO (4):
- Cdh5 (cadherin 5)
- Ctnna3 (catenin alpha 3)
- Ctnna1 (catenin alpha 1)
- Ajap1 (adherens junction associated protein 1)

Genes annotated directly: enables, IBA (22):
- Cdh13 (cadherin 13)
- Cdh8 (cadherin 8)
- Cdh6 (cadherin 6)
- Cdh19 (cadherin 19, type 2)
- Cdh18 (cadherin 18)
- Cdh15 (cadherin 15)
- Cdh11 (cadherin 11)
- Cdh3 (cadherin 3)
- Ctnna2 (catenin alpha 2)
- Vcl (vinculin)
- Cdh17 (cadherin 17)
- Dchs1 (dachsous cadherin related 1)
- Cdh22 (cadherin 22)
- Cdh9 (cadherin 9)
- Cdh12 (cadherin 12)
- Cdhr18 (cadherin related family member 18)
- Vinac1 (vinculin/alpha-catenin family member 1)
- Cdh23 (cadherin related 23 (otocadherin))
- Cdh7 (cadherin 7, type 2)
- Cdh20 (cadherin 20)
- Cdh4 (cadherin 4)
- Cdh10 (cadherin 10)

Complexes and other annotated entities (8):
- Beta-catenin destruction core complex, Apc-Axin1-Gsk3a variant: enables, NAS PMID:9601641
- Beta-catenin destruction core complex, Apc-Axin1-Gsk3b variant: enables, NAS PMID:9601641
- Beta-catenin destruction core complex, Apc-Axin2-Gsk3a variant: enables, NAS PMID:9601641
- Beta-catenin destruction core complex, Apc-Axin2-Gsk3b variant: enables, NAS PMID:9601641
- Beta-catenin destruction core complex, Apc2-Axin1-Gsk3a variant: enables, NAS PMID:9601641
- Beta-catenin destruction core complex, Apc2-Axin1-Gsk3b variant: enables, NAS PMID:9601641
- Beta-catenin destruction core complex, Apc2-Axin2-Gsk3a variant: enables, NAS PMID:9601641
- Beta-catenin destruction core complex, Apc2-Axin2-Gsk3b: enables, NAS PMID:9601641

GO term: beta-catenin binding
Binding to a catenin beta subunit.
Identifier: GO:0008013
Parent terms: is a protein binding
